# positive regulation of cell growth involved in cardiac muscle cell development (GO:0061051)

Organism: Homo sapiens
Source: miEAA, GO Annotations mature

microRNAs (4):
hsa-miR-19a-3p hsa-miR-199a-5p hsa-miR-208a-3p hsa-miR-19b-3p
